LBX1 (ladybird homeobox 1)
Homo sapiens, ChEA3 tissue library, fibroblast

Content: genes co-expressed with the factor in samples of this tissue

Co-expressed genes (300):
BARHL2, POU4F1, PDX1, HEY1, E2F6P4, CDX2, ZNF768, NKX2-5, AMOT, HOXD13, RPS2, RHOXF1P3, PRDM13, RADX, RP6-24A23.6, DUSP15, EN2, NKX2-4, IRS4, ZNF703, CLEC4F, HMX1, NUP62CL, DADB-110M10.7, XXBAC-BPG32J3.19,
SPDYC, HOXB9, CD207, FOXC1, CYP4F32P, ESX1, KRTAP19-1, SHISA8, PRRT4, HS6ST2, SMIM45, SPINK2, RHOXF1, HAPLN2, GBX1, CA2, NHLH2, RPS4X, CBY2, MAPK15, MAGEB18, GPR27, RPL39, FLT4, CKMT1B,
FOXN4, BCOR, CSNK1E, OLIG1, CDC25A, PYGL, RPL41P2, H1-0, FOXRED2, GSTM3P1, RHOXF1P1, PRSS30P, PARP1, CDC7, RP11-364B14.3, CRYGD, CA8, VGLL2, CEBPG, TSC22D3, ZCCHC12, EMD, H2BW1, SLAIN1, TUBBP5,
TOMM20, IGLVIVOR22-1, TRAV19, EEF1G, CSPG5, HELT, RPL4, CEBPA, DHFR, PAN2, ZNF711, EXO1, COQ8A, CKMT1A, RNF138, RBM11, MST1, MAGEA2B, CDT1, RAC3, RPL29, AP000936.1, SOWAHA, SLC44A5, KLHL14,
MAGEB2, DMRT3, EZHIP, RPL36A, DIPK1B, DUSP9, NUP133, SCML1, AK2, USP1, MAZ, HDAC1, ZNF24, JAG2, BEX2, YARS1, PRR14, PLS3, FAM199X, TAS2R2, RPRD1A, TAF5L, GPC3, TMEM74B, ZNF503,
TP73, MYO3A, RACK1, RP13-346H10.2, RNF40, MNX1, VARS2, BMP7, ATF4, AL589743.1, PNMA8A, MST1P2, LRFN1, GDI1, CKB, ZNF664, MIEF1, SYNGR4, HES4, MAPK8IP2, LHX6, LUZP4, CYP4F33P, ZBBX, HMGN1,
PPP1R8, DDX17, PYCR2, CRYGFP, EMX1, ZBTB33, DACH1, ACTN2, OLIG2, CSAG3, KRTAP19-3, RPS6, GRK6, ADCK2, RP11-392E22.5, ABCC8, RPSA, AC073464.7, MAGEA2, RASGEF1C, DPYSL5, KREMEN2, NKRF, ALDH5A1, PHF10,
SERBP1, NUP210, RPL3, RPL18, HOOK1, RP5-862P8.2, COL2A1, PAGE4, RPL7A, KHDRBS1, SESN2, ISYNA1, DERL3, LBR, CRYGC, MZT1, NOXA1, LRATD2, AMBN, SMC1A, PDXP, RPL8, RBBP7, MYBL2, RPA2,
NKX3-2, PROK2, ASNS, CNPY1, MAP7D2, RBBP4, MARCKSL1, GLO1, SEPHS2, ANKRD34B, MPPED1, TRAV18, CCDC117, TBC1D4, CHRND, DCLRE1A, CACNG1, ZBED10P, IGSF22, SMYD1, ST13, NUP205, MYMK, RPS18, RPL24,
CELA3A, CRKL, RRP1B, EEF2, KLHL41, LONRF3, FANCI, CHRNG, SNX10, C2orf72, HJV, RXRG, ELP1, DBH, HNRNPA1, MYL11, GOLGA2P7, HOXC13, FNDC5, CKM, PRCC, HIRIP3, LMTK1, CALCB, PYGO2,
LDC1P, SDE2, MDC1, TRAV8-6, RFC5, DUS1L, WDR6, MPI, ARPP21, RPS8, HIC2, KLHL40, NCBP2L, RPS7, HPCAL4, DIS3, DENND11, RPS17, SGSM3, C1orf35, RPL9, DDIT4, EPB41, RBM26, TARBP1,
C1orf105, LRRC30, KLK4, DLX4, RPS2P5, GLA, ADGRA1, HTATSF1, LA16C-60H5.7, PRR32, RP1-302G2.5, MRPL37, TSPAN33, RHPN1, ASH2LP1, BP-2171C21.4, STOX1, MANEAL, ALX1, CHRNA1, KCNJ4, BEX5, OBI1, XCL2, UTS2R
